# Colon_Daoud03_167genes

Organism: Homo sapiens
Source: GeneSigDB
Tissue: Colon
Study organism: Human
Platform: Custom cDNA Array
Source paper: PMID 12782583, Table31

Table 3. Effects of p53 status and topotecan treatment on gene expression for the 167 most consistently responsive genes

Genes (142):
- PLK2 (polo like kinase 2)
- CD200 (CD200 molecule)
- TP53I3 (tumor protein p53 inducible protein 3)
- ATF3 (activating transcription factor 3)
- SELP (selectin P)
- PRKAR2B (protein kinase cAMP-dependent type II regulatory subunit beta)
- HSPA8 (heat shock protein family A (Hsp70) member 8)
- ZER1 (zyg-11 related cell cycle regulator)
- CHD3 (chromodomain helicase DNA binding protein 3)
- DDB2 (damage specific DNA binding protein 2)
- KIAA0040 (KIAA0040)
- PRNP (prion protein (Kanno blood group))
- FUBP1 (far upstream element binding protein 1)
- ARL6IP1 (ARL6 interacting reticulophagy regulator 1)
- PUM2 (pumilio RNA binding family member 2)
- CD83 (CD83 molecule)
- PNP (purine nucleoside phosphorylase)
- AURKA (aurora kinase A)
- TAGLN2 (transgelin 2)
- ESS2 (ess-2 spliceosome associated protein)
- TAP1 (transporter 1, ATP binding cassette subfamily B member)
- KLF6 (KLF transcription factor 6)
- ADRB2 (adrenoceptor beta 2)
- GLS (glutaminase)
- PMAIP1 (phorbol-12-myristate-13-acetate-induced protein 1)
- VCL (vinculin)
- TST (thiosulfate sulfurtransferase)
- PUM1 (pumilio RNA binding family member 1)
- PLK1 (polo like kinase 1)
- SLC7A5 (solute carrier family 7 member 5)
- USP1 (ubiquitin specific peptidase 1)
- SFPQ (splicing factor proline and glutamine rich)
- CITED2 (Cbp/p300 interacting transactivator with ED-rich tail 2)
- HSPA1L (heat shock protein family A (Hsp70) member 1 like)
- E2F3 (E2F transcription factor 3)
- HNRNPK (heterogeneous nuclear ribonucleoprotein K)
- ENG (endoglin)
- CLP1 (cleavage factor polyribonucleotide kinase subunit 1)
- SLC2A1 (solute carrier family 2 member 1)
- ACSL3 (acyl-CoA synthetase long chain family member 3)
- HLA-DQA1 (major histocompatibility complex, class II, DQ alpha 1)
- FAS (Fas cell surface death receptor)
- NR2F1 (nuclear receptor subfamily 2 group F member 1)
- CSTF1 (cleavage stimulation factor subunit 1)
- ERBB3 (erb-b2 receptor tyrosine kinase 3)
- MPND (MPN domain containing)
- C12orf57 (chromosome 12 open reading frame 57)
- JMJD1C (jumonji domain containing 1C)
- TP53 (tumor protein p53)
- BCL3 (BCL3 transcription coactivator)
- CDKN1A (cyclin dependent kinase inhibitor 1A)
- CFLAR (CASP8 and FADD like apoptosis regulator)
- PTP4A1 (protein tyrosine phosphatase 4A1)
- CCNB1 (cyclin B1)
- MDM2 (MDM2 proto-oncogene)
- NNAT (neuronatin)
- BUB1 (BUB1 mitotic checkpoint serine/threonine kinase)
- NUP153 (nucleoporin 153)
- TRAP1 (TNF receptor associated protein 1)
- LETM1 (leucine zipper and EF-hand containing transmembrane protein 1)
- PHKG1 (phosphorylase kinase catalytic subunit gamma 1)
- TANK (TRAF family member associated NFKB activator)
- NFATC4 (nuclear factor of activated T cells 4)
- PLK3 (polo like kinase 3)
- CTSW (cathepsin W)
- SOX4 (SRY-box transcription factor 4)
- NINJ1 (ninjurin 1)
- SAC3D1 (SAC3 domain containing 1)
- EFNB1 (ephrin B1)
- PHC2 (polyhomeotic homolog 2)
- PSEN2 (presenilin 2)
- CCR2 (C-C motif chemokine receptor 2)
- AKAP12 (A-kinase anchoring protein 12)
- EGR3 (early growth response 3)
- SMAD6 (SMAD family member 6)
- CSF3R (colony stimulating factor 3 receptor)
- TXNDC17 (thioredoxin domain containing 17)
- HMMR (hyaluronan mediated motility receptor)
- HLA-E (major histocompatibility complex, class I, E)
- NECTIN3 (nectin cell adhesion molecule 3)
- IRS1 (insulin receptor substrate 1)
- FAM3C (FAM3 metabolism regulating signaling molecule C)
- FOSB (FosB proto-oncogene, AP-1 transcription factor subunit)
- MAST1 (microtubule associated serine/threonine kinase 1)
- GBP1 (guanylate binding protein 1)
- COCH (cochlin)
- XPO6 (exportin 6)
- HSPA1B (heat shock protein family A (Hsp70) member 1B)
- GART (phosphoribosylglycinamide formyltransferase, phosphoribosylglycinamide synthetase, phosphoribosylaminoimidazole synthetase)
- CBX5 (chromobox 5)
- MAP2K5 (mitogen-activated protein kinase kinase 5)
- BTG1 (BTG anti-proliferation factor 1)
- HDAC2 (histone deacetylase 2)
- S100A4 (S100 calcium binding protein A4)
- HSPD1 (heat shock protein family D (Hsp60) member 1)
- CAMK2D (calcium/calmodulin dependent protein kinase II delta)
- HS3ST1 (heparan sulfate-glucosamine 3-sulfotransferase 1)
- EPOR (erythropoietin receptor)
- TRIO (trio Rho guanine nucleotide exchange factor)
- GTF2H2 (general transcription factor IIH subunit 2)
- JUNB (JunB proto-oncogene, AP-1 transcription factor subunit)
- RAB9A (RAB9A, member RAS oncogene family)
- CCNE1 (cyclin E1)
- GNL3 (G protein nucleolar 3)
- MGST2 (microsomal glutathione S-transferase 2)
- EGR1 (early growth response 1)
- GDF15 (growth differentiation factor 15)
- ABCC1 (ATP binding cassette subfamily C member 1 (ABCC1 blood group))
- HMGN2 (high mobility group nucleosomal binding domain 2)
- TMSB4X (thymosin beta 4 X-linked)
- CSNK1G2 (casein kinase 1 gamma 2)
- CTCF (CCCTC-binding factor)
- ISG15 (ISG15 ubiquitin like modifier)
- SIVA1 (SIVA1 apoptosis inducing factor)
- ID2 (inhibitor of DNA binding 2)
- ITGA2 (integrin subunit alpha 2)
- MAT2A (methionine adenosyltransferase 2A)
- UBE2B (ubiquitin conjugating enzyme E2 B)
- TLX1 (T cell leukemia homeobox 1)
- GPX1 (glutathione peroxidase 1)
- HMGXB4 (HMG-box containing 4)
- CYB5B (cytochrome b5 type B)
- PDE4B (phosphodiesterase 4B)
- ARPC1B (actin related protein 2/3 complex subunit 1B)
- SP3 (Sp3 transcription factor)
- MSH2 (mutS homolog 2)
- RALY (RALY heterogeneous nuclear ribonucleoprotein)
- CHD1 (chromodomain helicase DNA binding protein 1)
- PPM1D (protein phosphatase, Mg2+/Mn2+ dependent 1D)
- MBNL2 (muscleblind like splicing regulator 2)
- PPP3CA (protein phosphatase 3 catalytic subunit alpha)
- STK39 (serine/threonine kinase 39)
- DUSP5 (dual specificity phosphatase 5)
- COP1 (COP1 E3 ubiquitin ligase)
- RPS2 (ribosomal protein S2)
- MED13L (mediator complex subunit 13L)
- BTG2 (BTG anti-proliferation factor 2)
- PTK2 (protein tyrosine kinase 2)
- MCL1 (MCL1 apoptosis regulator, BCL2 family member)
- MYC (MYC proto-oncogene, bHLH transcription factor)
- USP10 (ubiquitin specific peptidase 10)
- ASAP2 (ArfGAP with SH3 domain, ankyrin repeat and PH domain 2)
